childhood type dermatomyositis
Homo sapiens, Harmonizome dataset DISEASES Text-mining Gene-Disease Association Evidence Scores

Set type: disease
Association: gene-disease associations from automated text-mining of biomedical literature
Measurement: association by text-mining

Genes (83):
- HLA-DQA1 (major histocompatibility complex, class II, DQ alpha 1)
- CMAS (cytidine monophosphate N-acetylneuraminic acid synthetase)
- SAE1 (SUMO1 activating enzyme subunit 1)
- TMEM11 (transmembrane protein 11)
- HOXC11 (homeobox C11)
- DMBX1 (diencephalon/mesencephalon homeobox 1)
- UBA2 (ubiquitin like modifier activating enzyme 2)
- ZFAT (zinc finger and AT-hook domain containing)
- STX17 (syntaxin 17)
- HLA-DQA2 (major histocompatibility complex, class II, DQ alpha 2)
- LAMP3 (lysosome associated membrane protein 3)
- CELF4 (CUGBP Elav-like family member 4)
- TNMD (tenomodulin)
- HOXD4 (homeobox D4)
- IFIT3 (interferon induced protein with tetratricopeptide repeats 3)
- PLXND1 (plexin D1)
- CLEC4C (C-type lectin domain family 4 member C)
- HOXD3 (homeobox D3)
- THBS1 (thrombospondin 1)
- HOXB1 (homeobox B1)
- VWF (von Willebrand factor)
- TNF (tumor necrosis factor)
- MX1 (MX dynamin like GTPase 1)
- IBSP (integrin binding sialoprotein)
- SEPTIN1 (septin 1)
- SPP1 (secreted phosphoprotein 1)
- EMX2 (empty spiracles homeobox 2)
- CXCR5 (C-X-C motif chemokine receptor 5)
- CCL19 (C-C motif chemokine ligand 19)
- ILF3 (interleukin enhancer binding factor 3)
- GOT1 (glutamic-oxaloacetic transaminase 1)
- GOT2 (glutamic-oxaloacetic transaminase 2)
- NCAM1 (neural cell adhesion molecule 1)
- TRIM24 (tripartite motif containing 24)
- ALX4 (ALX homeobox 4)
- AARS1 (alanyl-tRNA synthetase 1)
- HLA-C (major histocompatibility complex, class I, C)
- CCL21 (C-C motif chemokine ligand 21)
- THBS4 (thrombospondin 4)
- TRIM21 (tripartite motif containing 21)
- TXNDC9 (thioredoxin domain containing 9)
- C4A (complement C4A (Chido/Rodgers blood group))
- HLA-DMA (major histocompatibility complex, class II, DM alpha)
- MEPE (matrix extracellular phosphoglycoprotein)
- SYNE1 (spectrin repeat containing nuclear envelope protein 1)
- SPARC (secreted protein acidic and cysteine rich)
- LGALS9 (galectin 9)
- NRCAM (neuronal cell adhesion molecule)
- PIK3C2A (phosphatidylinositol-4-phosphate 3-kinase catalytic subunit type 2 alpha)
- VAPA (VAMP associated protein A)
- HARS1 (histidyl-tRNA synthetase 1)
- AHSG (alpha 2-HS glycoprotein)
- ISG15 (ISG15 ubiquitin like modifier)
- CD19 (CD19 molecule)
- CXCL10 (C-X-C motif chemokine ligand 10)
- MGP (matrix Gla protein)
- TLR3 (toll like receptor 3)
- RO60 (Ro60, Y RNA binding protein)
- TNFRSF21 (TNF receptor superfamily member 21)
- CD4 (CD4 molecule)
- S100A12 (S100 calcium binding protein A12)
- CCL18 (C-C motif chemokine ligand 18)
- HSF4 (heat shock transcription factor 4)
- IL21 (interleukin 21)
- CD69 (CD69 molecule)
- F8 (coagulation factor VIII)
- IRF7 (interferon regulatory factor 7)
- SPTB (spectrin beta, erythrocytic)
- DMD (dystrophin)
- HLA-A (major histocompatibility complex, class I, A)
- FBXO32 (F-box protein 32)
- IFNA1 (interferon alpha 1)
- TNFRSF1B (TNF receptor superfamily member 1B)
- HSPD1 (heat shock protein family D (Hsp60) member 1)
- HLA-DPB1 (major histocompatibility complex, class II, DP beta 1)
- CXCL11 (C-X-C motif chemokine ligand 11)
- SNRNP70 (small nuclear ribonucleoprotein U1 subunit 70)
- HLA-DRB1 (major histocompatibility complex, class II, DR beta 1)
- TNFRSF11B (TNF receptor superfamily member 11b)
- ATG5 (autophagy related 5)
- HLA-E (major histocompatibility complex, class I, E)
- BCL2 (BCL2 apoptosis regulator)
- CD1C (CD1c molecule)
